Phenotype: adrenal cortical hyperplasia
Species: Mus musculus
Database: Mouse Genome Informatics, Mammalian Phenotype annotations of single-gene genotypes
Description: increase in the number of normal cells in normal arrangement in the adrenal cortex, typically resulting in increased size
Identifier: MP:0008299
Synonyms: hyperplastic adrenal cortex
Parent terms: is a abnormal adrenal cortex morphology

Genes whose perturbation gives this phenotype (7):
- Drd2 (dopamine receptor D2): Drd2<tm1Ebo>/Drd2<tm1Ebo> PMID:9717839
- Lhx3 (LIM homeobox protein 3): Lhx3<tm1Lmgd>/Lhx3<tm1Lmgd> PMID:8638120
- Mc2r (melanocortin 2 receptor): Mc2r<tm1Dgen>/Mc2r<tm1Dgen>
- Ntrk2 (neurotrophic tyrosine kinase, receptor, type 2): Ntrk2<tm1Mini>/Ntrk2<+> PMID:24619096
- Ret (ret proto-oncogene): Ret<tm1Giro>/Ret<+> PMID:17372903
- Scg5 (secretogranin V): Scg5<tm1Led>/Scg5<tm1Led> PMID:10089884
- Star (steroidogenic acute regulatory protein): Star<tm1Klp>/Star<tm1Klp> PMID:9326645
